Gene list: KIT
Organism: Homo sapiens
Source: Harmonizome dataset KEA Substrates of Kinases
Set type: kinase
Association: substrate-kinase associations from low-throughput or high-throughput phosphoproteomics data
Measurement: association by data aggregation
v-kit Hardy-Zuckerman 4 feline sarcoma viral oncogene homolog. This gene encodes the human homolog of the proto-oncogene c-kit. C-kit was first identified as the cellular homolog of the feline sarcoma viral oncogene v-kit. This protein is a type 3 transmembrane receptor for MGF (mast cell growth factor, also known as stem cell factor). Mutations in this gene are associated with gastrointestinal stromal tumors, mast cell disease, acute myelogenous lukemia, and piebaldism. Multiple transcript variants encoding different isoforms have been found for this gene. [provided by RefSeq, Jul 2008] (NCBI Entrez Gene Database, 3815)
Link: http://www.ncbi.nlm.nih.gov/gene/3815

Genes (12):
SH3BP2, FLT3, PRKCB, JAK2, SRC, ABL1, KIT, STAT1, GAB2, LAT2, PDGFRB, BTK
